Organism: Mus musculus
Source: miEAA, miRWalk Pathways mature

microRNAs (19):
mmu-miR-541-5p mmu-miR-181a-5p mmu-miR-136-5p mmu-miR-223-3p mmu-miR-466h-5p mmu-miR-362-5p mmu-miR-326-3p mmu-miR-125b-5p mmu-miR-149-5p mmu-miR-297a-5p mmu-miR-758-3p mmu-miR-26a-5p mmu-miR-340-5p mmu-miR-425-5p mmu-miR-324-5p mmu-miR-190a-5p mmu-miR-15a-5p mmu-miR-9-5p mmu-miR-24-3p

microRNA set: P00025 Hedgehog signaling pathway
